# Leukemia_Hernandez09_66genes

Organism: Homo sapiens
Source: GeneSigDB
Tissue: Leukemia
Study organism: Human
Platform: affy_U133A
Source paper: PMID 19252174, Table31

Table 3. Most relevant differentially expressed genes in patients with 80% or more cells showing 13q- (Up: overexpressed. Down: underexpressed).

Genes (65):
BEX3, CACNA1A, MAPT, BCAP29, MAP3K14, HIPK2, USP28, PPP3CA, ZBTB16, PSMA3, MAP3K1, CDKN2C, EIF2AK2, CDC25B, CYLD, ATF2, APP, UHMK1, USP22, PSMA6, FGF10, TGFBR2, JUN, PPP3CC, RRAS2,
UBE2E1, DAPK1, USP32, STAMBPL1, SOS1, CACNA1E, CLU, GAS2L1, GAS2L3, UNC5B, USP6, GAS1, CACNA1D, PSMA7, PRKCG, RAD21, SCARB1, USP40, GRB2, PSMA5, RASGRF1, BNIP2, PRKCA, GAS7, CACNB1,
PSMA1, PSMA4, MAPK8IP1, E2F1, EGLN3, CACNA2D2, PSMA2, UCHL3, CASP6, USP27X, PDCD10, FGFR2, GADD45B, UBE2D1, GLRX2
